# ZNF302 (zinc finger protein 302)

Organism: Homo sapiens
Source: ChEA3 tissue library, pancreas
Content: genes co-expressed with the factor in samples of this tissue

Co-expressed genes (300):
GMFB, NDUFV3, FGF23, RPL17P22, ZPR1, SNRPGP2, RP11-3J10.7, RPL24P7, RP11-137J7.3, GPM6A, TTC4P1, H2BC2P, PSKH2, CTB-187L3.1, RP11-283C24.2, AC104843.3, AC009302.2, AC079776.4, OR8J1, GTSF1L, HK2P1, RP11-40H19.1, RP11-641D5.1, DDX50P2, RP11-486M3.2,
GZMOP, IGKV2D-26, TRAV35, TRAJ35, MLLT3, RP4-680D5.4, AP000936.1, AC007919.18, RP11-111A24.2, RP11-330C7.4, IL17F, MRPL9P1, RP11-578F21.4, SIRPB3P, OR6K4P, RP11-819M15.2, AC092566.1, CKM, NDUFS5P6, OR1D5, RP11-321A17.3, YBX1, RP11-203P23.2, BTG1P1, OR2J3,
CYCSP45, TRAV24, CRIP1P2, TRDV3, HSPE1P3, RTL3, IGKV2OR22-4, AC096664.2, YBX1P1, RPS17P5, OR6K3, FCRL4, TRBV7-6, ARMC10P1, RP11-91K8.4, IGHJ3P, NDUFA8P1, DCAF8L2, HMGB1P31, PTENP1, AC007283.4, MUSTN1, TDGP1, DNAJC2, SUN5,
ZNF121, CCNHP1, RP11-77K12.1, AC005758.1, XCL2, RP13-685P2.8, RP11-761N21.2, PPIAP9, PRRG3, RP11-382N13.3, RPL23AP69, ME2, HMGA1P8, ICE2P2, HNRNPA3P14, AP000619.6, TNFSF13B, CT45A2, MRPL50P1, RPS27P16, IGHV1-67, NRROS, AC008753.3, UBE2SP1, TCF7,
AC236040.1, RP11-78H18.2, UBE2SP2, CKS1BP3, SH3KBP1, RPS7P14, SNRPEP4, RAB27B, LCMT2, ACTL9, GINS4, KLHL4, PRTN3, AF196972.3, RP11-436H11.1, CYCSP39, RP11-10G12.1, EEF1B2P6, RPL24P4, RP11-544O24.2, CTD-2516K3.3, RP11-53I6.1, RPS20P5, CUL4B, NBPF13P,
RP11-474G23.1, KCNJ2, SLF1, SEMA6B, CTD-2571E19.3, WDR64, RP11-466H18.1, MEIKIN, LOC102723475, RPL13AP5, CLEC2B, OGFRL1, HNRNPA3P1, OR51A5P, CTA-85E5.6, GOLGA8UP, AC016712.2, PDAP1, LIX1L, TRBV3-1, IGHV1-3, HMMR, YBX1P10, APOBEC3C, RP11-681N23.1,
APOBEC3F, GPSM2, RNF168, ANKIB1, SUPT16HP1, TWF1P1, RPS7P4, BTF3L4P3, AC007365.4, LMNTD1, SLC6A12, TCL1B, TRBV19, RP11-570P14.1, RP11-344P13.3, CCDC15, SEPTIN7P7, AP1S1, SNX3, HMGB1P10, PTPN20CP, TRBV20-1, RPL36A, DDX50, YWHAZP6,
CBX1P1, KIF20B, SLC5A3, STAG2, ARMC10, TMCO5B, RP11-618P17.4, MCTP1, PRRX2, AC005559.3, EEF1A1P1, USP12PX, CBX3P9, UBALD2, RP11-82H13.2, BCL7C, RP11-796G6.1, AC091654.7, RHOT1, AGGF1P3, RPS24P8, IL22RA2, GPR152, DUSP8P2, MRPS6,
RP11-805F19.4, NOC3L, RPL7P30, AFF3, APOBEC3G, RP11-79E3.1, RPL17P20, CHCHD10, CA5AP1, LDHAP7, SDR42E1P1, MRPL30, CHCHD4P4, TBCA, TCEA1P2, NEUROD2, RP11-536C10.10, POLR3G, ATP5PBP2, ZNF724, AQP7P3, RSU1P1, TSKS, SERBP1, RPL39,
CTB-33G10.1, TLR8, PPP1R17, RP11-134E15.2, AC021021.1, ASNSP4, ALAS2, RP11-390K5.1, DOCK11, AB019441.29, SPACDR, NAP1L1P3, PLEKHA3P1, RALBP1, ZNF438, TTK, DCLRE1CP1, SFRP1, TAF4B, HOXB8, BTBD9, DCP2, RPS24P1, ZNF652P1, FAM133B,
INMT-MINDY4, SNAPC5P1, ZNF815P, RPL23P10, TCF15, ZNF367, VTA1P1, HMG20B, RPS24, RP11-313I2.13, SAGE3P, FTH1P7, HSPB1P1, ZC3H15, AC114755.7, CEP57L1, RP3-497J21.1, RP11-26H16.4, CEP57L1P1, PRPF40A, APOBEC3D, AC013439.4, RP11-815J4.7, CCZ1B, IFT74,
MTCO2P7, RP11-29O6.2, PHF20, RP11-10L12.1, LILRA4, PRELID1P1, DKKL1, INTS13, RPL35P5, SF3B6, ESF1, GNRHR2P1, ITGB3BP, CRTAM, RP11-83M16.3, IGLV2-5, USP9YP19, NCF1B, TXNP5, RPL26, ETFA, CUL5, PRPS2, VN1R36P, CD69
